Compound: triazolam
Species: Homo sapiens
Database: DSigDB
Evidence: text mining of abstracts

Genes named with it (3):
- HLP (hyperkeratosis lenticularis perstans): PMID 20025966, 21434772, 24530864, 22452452, 22126990, 22447115
- CYGB (cytoglobin): PMID 20497744, 23370405, 20444044, 22659374, 23282066, 24530864
- CYP2C8 (cytochrome P450 family 2 subfamily C member 8): PMID 23125282, 23125282, 24095864, 22943633, 22126990, 22126990
